Organism: Xenopus laevis
Source: Alliance of Genome Resources disease annotations
Evidence codes: IEA electronic annotation

Associated genes (2):
- col9a3.L (collagen, type IX, alpha 3 L homeolog): implicated via orthology, IEA based on COL9A3 (Hsa)
- col9a3.S (collagen, type IX, alpha 3 S homeolog): implicated via orthology, IEA based on COL9A3 (Hsa)

Disease: multiple epiphyseal dysplasia 3
A multiple epiphyseal dysplasia due to collagen 9 anomaly that has material basis in heterozygous mutation in the COL9A3 gene on chromosome 20q13.
Identifier: DOID:0070304
Synonyms: EDM3; multiple epiphyseal dysplasia 3 with or without myopathy
Parent terms: is a autosomal dominant disease; is a multiple epiphyseal dysplasia due to collagen 9 anomaly
